Organism: Homo sapiens
Source: TISSUES (Jensen lab), knowledge channel; confidence from 1 to 5
Aspect: BrendaTissueOBO

Genes annotated directly: confidence 4, UniProtKB-RC (24):
DGAT2L6 TYMP FUT3 SUPT4H1 MYCT1 CDH26 FGFR3 CHMP4A MPZL2 TAF1 DCUN1D1 MFGE8 BAG1 FUT6 MFAP2 ANLN LHFPL6 LSP1 SNAI2 PDHA1 SH2D2A SERPINB3 MPPE1 AKTIP

Term: squamous cell carcinoma cell
Carcinoma developed from squamous epithelium, having cuboid cells and characterized by keratinization and often by preservation of intercellular bridges. Initially local and superficial, the lesion may later invade and metastasize.
Identifier: BTO:0001289
Child terms with annotated genes: laryngeal squamous cell carcinoma cell (3)
